GO term: sodium:iodide symporter activity
Species: Sus scrofa
Database: Gene Ontology annotations
Description: Enables the transfer of a solute or solutes from one side of a membrane to the other according to the reaction: iodide(out) + Na+(out) = iodide(in) + Na+(in).
Identifier: GO:0008507
Synonyms: sodium/iodide symporter activity
Parent terms: is a iodide transmembrane transporter activity; is a monoatomic anion:sodium symporter activity
Aspect: molecular function
Evidence codes: IEA electronic annotation

Genes annotated directly (1):
- SLC5A5 (solute carrier family 5 member 5): enables, IEA
